Term: small intestine
Species: Homo sapiens
Database: TISSUES (Jensen lab), knowledge channel; confidence from 1 to 5
Description: The part of the intestine that lies between the stomach and colon, consists of duodenum, jejunum, and ileum, secretes digestive enzymes, and is the chief site of the absorption of digested nutrients. The proximal portion of the intestine.
Identifier: BTO:0000651
Parent terms: part of intestine
Child terms with annotated genes: duodenum (135); ileum (49); jejunum (10); small intestine mucosa (4)
Aspect: BrendaTissueOBO

Genes annotated directly: confidence 4, UniProtKB-RC (507):
A1CF, A8K9N1_HUMAN, AASDH, ABCA9, ABCC10, ABCE1, ABT1, ACD, ACSL5, ACTR6, ACTR8, ADAMDEC1, ADAP1, ADAT2, ADCK5, ADGRF1, ADH1B, ADH6, ADTRP, AHI1, AHSA2P, AKR1B10, AKR1E2, ALDH18A1, ANG,
ANGPT1, ANKRD9, APOB, APOBEC1, AQP10, ARB2A, ARHGAP9, ARHGEF10, ARL14, ARL6IP1, ARMC7, ARMCX4, ASB7, ASIC5, ASS1, ATG16L1, ATP2B1, ATP2C2, ATP5F1A, B3GNT6, BAIAP2, BANK1, BATF2, BCS1L, BMP4,
BOD1L1, BORA, BRAF, BRAT1, BTNL9, C14orf119, C17orf78, C2orf42, CAB39, CACNB2, CACNB3, CAMKMT, CASC3, CBLB, CBR4, CCDC22, CCL11, CCM2L, CCNB1IP1, CCSAP, CD300LF, CD58, CD79A, CD79B, CDC23,
CDC42EP4, CDCA7, CDHR3, CDK5RAP1, CDX1, CENPN, CENPU, CERS5, CERS6, CES2, CFD, CHCHD1, CHCHD5, CHD8, CHMP4C, CHN1, CHN2, CHPF, CHST15, CIAO3, CIDEB, CLCA1, CLIC5, CLIC6, CLINT1,
CLU, CMPK1, CNN1, COG4, COLGALT2, COQ8A, CPPED1, CPS1, CREB3L3, CRIP1, CSGALNACT2, CTSC, CTSZ, CUX1, CYBRD1, CYP4F12, CYP4F2, DCAF10, DDX51, DENND1C, DHDH, DHRS11, DHRSX, DHX35, DHX37,
DIO3, DLX2, DMBT1, DNA2, DNASE1, DNMT3B, DOK3, DST, DUSP3, E7EQL1_HUMAN, EDC4, EEF1A2, EFHC2, EFNA3, EIF4E, ELAVL1, ELMO3, EMB, EMC3, ENDOV, EPRS1, ERBB3, ERF, ERLIN2, ETFDH,
ETV7, EXOC3L1, FABP6, FAH, FAM111A, FAM131A, FAM13A, FAM3C, FBXL19, FDX2, FGL2, FHIP1B, FHOD3, FILIP1, FKBPL, FKTN, FLVCR1, FOLH1, FSTL4, FUZ, GAA, GALR1, GATD1, GDPD3, GEMIN6,
GFM1, GGNBP2, GGT5, GIMAP6, GLUD1, GNE, GOLIM4, GON4L, GPR107, GPX3, GREM1, GRHPR, GUCA2A, H3BN98_HUMAN, HACD3, HAUS6, HCK, HDAC8, HELQ, HHLA2, HIBCH, HKDC1, HLA-DRB1, HLX, HMCN2,
HMGB1, HMGN3, HOOK3, HPS3, HPSE, HSD3B2, HTR3A, HTR3B, HTR4, IAH1, IER2, IFI27L1, IFIT1, IGFLR1, IL17RE, ILF3, INSC, ISOC2, ITLN1, ITLN2, JCHAIN, KANSL3, KATNBL1, KAZALD1, KCNJ13,
KERA, KIAA1191, KIAA1549, KIF24, KLC4, KLHL15, KRT20, KRTAP13-3, L3MBTL2, LARP1B, LPP, LPXN, LSG1, MAFF, MAGI3, MAIP1, MAMDC2, MAP2, MARCHF1, MBLAC2, MDP1, ME3, MED4, MEP1A, MEP1B,
METAP2, METTL25, MFN1, MFSD1, MGA, MGAM, MICALL2, MLLT6, MOCS2, MOGAT2, MREG, MRM1, MRPL11, MRPS7, MS4A10, MS4A12, MTERF4, MTG2, MTTP, MUC17, MUC3A, MYL6, MYO1A, MYO9B, NAA35,
NAA50, NAALADL1, NABP1, NAGS, NBL1, NDRG2, NELL2, NEMF, NIPA2, NIPSNAP2, NKAIN3, NKAP, NKX2-3, NLGN1, NOB1, NOP16, NR1I3, NRF1, NRG1, NRIP2, NSUN3, NSUN4, NUDT13, NUFIP1, NUP160,
NUP37, OAS1, OSBPL5, OTUD5, OVCA2, P3H1, P4HTM, PAG1, PAQR7, PARP12, PCNP, PDCD7, PDE9A, PDSS1, PEX11A, PEX26, PGGHG, PHF5A, PICK1, PID1, PIF1, PIGO, PIGR, PIM3, PITPNM1,
PKNOX2, PLA2G2A, PLA2G4F, PLBD1, PLOD3, PLS1, PMS2, PNPLA6, PODNL1, POF1B, POT1, POU2AF1, POU2F3, PPP1R37, PPP4R3A, PQBP1, PRPF40B, PSMB10, PTGDR, PTGER3, PUDP, Q86TU3_HUMAN, RAB11FIP1, RALGPS1, RASSF6,
RBKS, RBP2, RBP5, RECQL5, REG3A, RERGL, RETNLB, REXO1, RHEBL1, RIMS1, RNF121, RNF166, RNF186, RNF20, RNF32, RPL15, RPS21, RRP1, RRP7A, RSRC2, SART1, SBF2, SCN5A, SEMA4D, SERPINB1,
SERPINB5, SERPINB6, SETD2, SGIP1, SHQ1, SLC10A2, SLC13A1, SLC17A4, SLC19A1, SLC25A40, SLC26A6, SLC28A1, SLC28A2, SLC29A1, SLC2A3, SLC2A5, SLC30A5, SLC34A2, SLC38A6, SLC39A3, SLC39A9, SLC47A2, SLC51A, SLC5A4, SLC66A1,
SLC71A1, SLC9A8, SLITRK6, SMARCC2, SMARCD2, SMR3B, SNTA1, SOX10, SP110, SPAG16, SPCS3, SPG7, SPMIP4, SPRING1, SS18L1, ST6GALNAC6, ST7, ST7L, STARD3, STARD5, STN1, STT3A, STX3, STXBP6, SUGP2,
SUSD2, TAC1, TACR2, TADA2B, TAF2, TBC1D2B, TCEANC, TCTN1, TDP2, TEFM, TENT4B, TERF2IP, TET3, TFB2M, TFF3, TGFB1, THEMIS, THOC7, THUMPD2, TIPE2, TM2D3, TM4SF20, TMCO4, TMEM107, TMEM139,
TMEM143, TMEM161A, TMEM183A, TMEM205, TMEM260, TMIGD1, TMPRSS15, TMX1, TPK1, TRAPPC5, TRIP10, TRPM6, TTC3, TTC38, TUBA1C, TXNDC15, UBXN11, UFM1, UGT3A1, URM1, USH1C, UVSSA, VIRMA, VPS16, VPS35,
VSIG10, WBP1L, WDFY3, WDR33, WDR83OS, XDH, XRN1, YRDC, YTHDF1, ZCCHC7, ZCCHC8, ZDHHC2, ZDHHC7, ZFR, ZNF248, ZNF33B, ZNF483, ZNF507, ZNF513, ZNF552, ZNF564, ZNF573, ZNF576, ZNF579, ZNF641,
ZNF644, ZNF655, ZNF781, ZNF816, ZRSR2P1, ZSCAN9, ZUP1
